Set: PMC5423227 F1
Species: Homo sapiens
Database: Enrichr library PFOCR Pathways 2023
Study: PMC5423227
Set type: genes read from a pathway figure of a published paper
Resource: https://pfocr.wikipathways.org/

Genes (9):
IDH1 CTCF MITF BCL2 IDH2 VHL PDGFRA VEGFA CYTIP
